GO term: heat shock protein binding
Species: Homo sapiens
Database: Gene Ontology annotations
Description: Binding to a heat shock protein, a protein synthesized or activated in response to heat shock.
Identifier: GO:0031072
Parent terms: is a protein binding
Child terms with annotated genes: Hsp70 protein binding (53); Hsp27 protein binding (1); Hsp90 protein binding (43)
Aspect: molecular function
Evidence codes: IBA biological aspect of ancestor; IDA direct assay; IEA electronic annotation; IPI physical interaction; ISS sequence or structural similarity; TAS traceable author statement

Genes annotated directly (44):
- APOA1 (apolipoprotein A1): enables, IPI with HSPD1 PMID:11027668
- APOA2 (apolipoprotein A2): enables, IPI with HSPD1 PMID:11027668
- BCOR (BCL6 corepressor): enables, IDA PMID:16943429
- CAMKMT (calmodulin-lysine N-methyltransferase): enables, IPI with HSP90AA1 PMID:23349634; IPI with HSP90AB1 PMID:23349634; IPI with UniProtKB:P0DMV8 PMID:23349634; IPI with UniProtKB:P0DMV9 PMID:23349634
- CDC37 (cell division cycle 37, HSP90 cochaperone): enables, IPI with HSP90AA1 PMID:9660753; IBA
- DAXX (death domain associated protein): enables, TAS PMID:15572661
- DNAJB6 (DnaJ heat shock protein family (Hsp40) member B6): enables, IDA PMID:10954706
- DNAJC6 (DnaJ heat shock protein family (Hsp40) member C6): enables, ISS
- DNAJC7 (DnaJ heat shock protein family (Hsp40) member C7): enables, IPI with HSP90AA1 PMID:12853476; IPI with UniProtKB:P0DMV8 PMID:12853476
- DNAJC9 (DnaJ heat shock protein family (Hsp40) member C9): enables, IPI with UniProtKB:P0DMV8 PMID:17182002; IPI with UniProtKB:P0DMV9 PMID:17182002; IPI with HSPA8 PMID:17182002; IPI with HSPA1L PMID:17182002; 1 more
- EEF1AKMT3 (EEF1A lysine methyltransferase 3): enables, IPI with HSP90AA1 PMID:23349634; IPI with HSP90AB1 PMID:23349634; IPI with UniProtKB:P0DMV8 PMID:23349634; IPI with UniProtKB:P0DMV9 PMID:23349634
- EEF1D (eukaryotic translation elongation factor 1 delta): enables, IPI with HSF1 PMID:21597468
- ETFBKMT (electron transfer flavoprotein subunit beta lysine methyltransferase): enables, IPI with HSPD1 PMID:23349634
- FAF1 (Fas associated factor 1): enables, IDA PMID:15596450
- FKBP4 (FKBP prolyl isomerase 4): enables, IPI with HSP90AA1 PMID:9660753; IEA
- FKBP5 (FKBP prolyl isomerase 5): enables, IPI with HSP90AA1 PMID:9660753; IEA
- GPR37 (G protein-coupled receptor 37): enables, IPI with DNAJA1 PMID:12150907
- HSF1 (heat shock transcription factor 1): enables, IDA PMID:11583998; IDA PMID:16278218; IDA PMID:9727490
- HSP90AB1 (heat shock protein 90 alpha family class B member 1): enables, IPI with HSP90AA1 PMID:20353823
- HSPA1A (heat shock protein family A (Hsp70) member 1A): enables, IPI with DNAJB1 PMID:23921388; IBA; IEA
- HSPA1B (heat shock protein family A (Hsp70) member 1B): enables, IPI with DNAJC9 PMID:17182002; IPI with DNAJA2 PMID:21231916; IPI with DNAJB6 PMID:21231916; IPI with DNAJB5 PMID:21231916; 10 more
- HSPA1L (heat shock protein family A (Hsp70) member 1 like): enables, IPI with DNAJC9 PMID:17182002; IBA; IEA
- HSPA6 (heat shock protein family A (Hsp70) member 6): enables, IPI with DNAJA2 PMID:21231916; IPI with DNAJB6 PMID:21231916; IPI with DNAJB5 PMID:21231916; IPI with DNAJB1 PMID:21231916; 8 more
- HSPA8 (heat shock protein family A (Hsp70) member 8): enables, IPI with DNAJC9 PMID:17182002; IPI with DNAJB1 PMID:23921388; IBA; IEA
- HSPA9 (heat shock protein family A (Hsp70) member 9): enables, IBA; IEA
- HTT (huntingtin): enables, IPI with UniProtKB:P0DMV8 PMID:21909508
- ITGAM (integrin subunit alpha M): enables, IPI with UniProtKB:P50142 PMID:12496435
- ITGB2 (integrin subunit beta 2): enables, IPI with UniProtKB:P50142 PMID:12496435
- LIMK1 (LIM domain kinase 1): enables, IDA PMID:17512523
- LMAN2 (lectin, mannose binding 2): enables, IPI with HSPA5 PMID:20477988
- METTL18 (methyltransferase 18, RPL3 N3(tau)-histidine): enables, IPI with HSP90AA1 PMID:23349634; IPI with HSP90AB1 PMID:23349634; IPI with UniProtKB:P0DMV8 PMID:23349634; IPI with UniProtKB:P0DMV9 PMID:23349634
- METTL21A (methyltransferase 21A, HSPA lysine): enables, IPI with UniProtKB:P0DMV8 PMID:23349634; IPI with UniProtKB:P0DMV9 PMID:23349634; IPI with HSPH1 PMID:23349634
- METTL21C (methyltransferase 21C, AARS1 lysine): enables, IPI with UniProtKB:P0DMV8 PMID:23349634; IPI with UniProtKB:P0DMV9 PMID:23349634
- METTL22 (methyltransferase 22, Kin17 lysine): enables, IPI with HSP90AA1 PMID:23349634; IPI with HSP90AB1 PMID:23349634; IPI with UniProtKB:P0DMV8 PMID:23349634; IPI with UniProtKB:P0DMV9 PMID:23349634
- METTL23 (methyltransferase 23, arginine): enables, IPI with HSPA5 PMID:23349634; IPI with HSP90B1 PMID:23349634
- NMI (N-myc and STAT interactor): enables, IPI with UniProtKB:Q61699-1 PMID:25088258; IPI with UniProtKB:Q61699-2 PMID:25088258
- PACRG (parkin coregulated): enables, IPI with HSPA8 PMID:14532270
- PDXP (pyridoxal phosphatase): enables, IDA PMID:19000834
- PPID (peptidylprolyl isomerase D): enables, IPI with HSP90AA1 PMID:9660753
- PRKN (parkin RBR E3 ubiquitin protein ligase): enables, IPI with DNAJA1 PMID:12150907
- STUB1 (STIP1 homology and U-box containing protein 1): enables, IPI with HSP90AA1 PMID:16207813; IPI with HSP90AB1 PMID:16207813; IPI with HSPBP1 PMID:16207813
- TOMM34 (translocase of outer mitochondrial membrane 34): enables, IPI with HSP90AA1 PMID:9660753; IBA
- TPR (translocated promoter region, nuclear basket protein): enables, IDA PMID:17897941
- ZFP36 (ZFP36 zinc finger CCCH-type): enables, IDA PMID:20221403

Genes annotated directly: enables, IEA (15):
DNAJA3 DNAJA1 DNAJA4 OGDH BAK1 BAG2 ADORA1 SSUH2 TFAM DNAJA2 APAF1 PRKD1 SPN PPP5C IRAK1

Genes annotated directly: enables, IBA (6):
CDC37L1 HSPA13 HSPA14 HSPA2 HSPA5 HSPA7

Further genes annotated to more specific terms (68):
RPS3, UNC45A, DRC9, DNAJB3P, DNLZ, GBP1, DNAJB1, CHORDC1, GMEB1, SNCA, PTGES3, DNAJC18, MIR155HG, PGLYRP1, PPEF2, CSNK2A1, BMAL1, FKBP6, KDR, DNAJB12, TFRC, CYP1A1, BAX, TELO2, STIP1,
RNF207, DNAJB2, CYP2E1, CD24, DNAJC8, CDK1, KPNB1, DNAJB9, MVD, MAPT, ST13, NOD2, STAU2, CREB1, GUCY1B1, DNAJB14, USP19, FICD, TTC4, HIKESHI, CDK5, AHR, SGTB, DNAJC2, NR3C1,
TSC1, NUP62, SACS, UNC45B, HIF1A, BAG6, TSC2, NPAS2, EIF2AK3, DNAJB7, PTGES3L, SLC12A2, AHSA1, DNAJC10, HDAC6, HDAC8, ERN1, DNAJB8
